HP_CHORIORETINAL_ATROPHY
Homo sapiens, MSigDB 2026.2.Hs, Human Phenotype Ontology

Chorioretinal atrophy. Atrophy (wasting) of the choroid and retinal layers of the fundus. [https://orcid.org/0000-0002-0736-9199, PMID:20224472]

Exact source: HP:0000533

Members (61):
- ACVRL1 (activin A receptor like type 1)
- ADAMTS18 (ADAM metallopeptidase with thrombospondin type 1 motif 18)
- ALMS1 (ALMS1 centrosome and basal body associated protein)
- C1QTNF5 (C1q and TNF related 5)
- CABP4 (calcium binding protein 4)
- CDH3 (cadherin 3)
- CFH (complement factor H)
- CFI (complement factor I)
- CHM (CHM Rab escort protein)
- CLCN2 (chloride voltage-gated channel 2)
- CLN3 (CLN3 lysosomal/endosomal transmembrane protein, battenin)
- COL18A1 (collagen type XVIII alpha 1 chain)
- COL8A2 (collagen type VIII alpha 2 chain)
- COL9A1 (collagen type IX alpha 1 chain)
- CRB1 (crumbs cell polarity complex component 1)
- CRX (cone-rod homeobox)
- CTNNB1 (catenin beta 1)
- CYP4V2 (cytochrome P450 family 4 subfamily V member 2)
- DPP6 (dipeptidyl peptidase like 6)
- EFEMP1 (EGF-like fibulin extracellular matrix protein 1)
- EYS (EGF-like photoreceptor maintenance factor)
- FSCN2 (fascin actin-bundling protein 2, retinal)
- FZD4 (frizzled class receptor 4)
- GRHL2 (grainyhead like transcription factor 2)
- GUCA1A (guanylate cyclase activator 1A)
- GUCY2D (guanylate cyclase 2D, retinal)
- HADHA (hydroxyacyl-CoA dehydrogenase trifunctional multienzyme complex subunit alpha)
- HMX1 (H6 family homeobox 1)
- JAG1 (jagged canonical Notch ligand 1)
- KCNJ13 (potassium inwardly rectifying channel subfamily J member 13)
- KRAS (KRas proto-oncogene, GTPase)
- LCA5 (lebercilin LCA5)
- LIM2 (lens intrinsic membrane protein 2)
- LRAT (lecithin retinol acyltransferase)
- LRP5 (LDL receptor related protein 5)
- NDE1 (nudE neurodevelopment protein 1)
- NDP (norrin cystine knot growth factor NDP)
- NHEJ1 (non-homologous end joining factor 1)
- NRL (neural retina leucine zipper)
- OAT (ornithine aminotransferase)
- OTX2 (orthodenticle homeobox 2)
- OVOL2 (ovo like zinc finger 2)
- PAX2 (paired box 2)
- PNPLA6 (patatin like domain 6, lysophospholipase)
- POU3F4 (POU class 3 homeobox 4)
- PRPH2 (peripherin 2)
- RNU7-1 (RNA, U7 small nuclear 1)
- ROM1 (retinal outer segment membrane protein 1)
- RP2 (RP2 activator of ARL3 GTPase)
- RPE65 (retinoid isomerohydrolase RPE65)
- RPGRIP1 (RPGR interacting protein 1)
- SAG (S-antigen visual arrestin)
- SLC25A15 (solute carrier family 25 member 15)
- SPATA7 (spermatogenesis associated 7)
- TEAD1 (TEA domain transcription factor 1)
- TIMP3 (TIMP metallopeptidase inhibitor 3)
- TSPAN12 (tetraspanin 12)
- VCAN (versican)
- VSX1 (visual system homeobox 1)
- ZEB1 (zinc finger E-box binding homeobox 1)
- ZNF408 (zinc finger protein 408)
